NONMMUG004501
Mus musculus, miEAA, NPInter mature

microRNAs (4):
- mmu-miR-185-5p
- mmu-miR-3473a
- mmu-miR-205-5p
- mmu-miR-882
